# vacuolar transport

Organism: Homo sapiens
Source: Harmonizome dataset GO Biological Process Annotations 2025
Set type: biological process
Association: gene-biological process associations from curated gene annotations
Measurement: association by literature curation

The directed movement of substances into, out of or within a vacuole. (Gene Ontology, GO_0007034)

Genes (40):
VPS52, HGSNAT, PCSK9, VPS37B, VTI1A, UBE2Z, VPS8, IGF2R, LYSET, VPS37A, VPS37C, ANKRD44, AP1G1, TMEM106B, VPS41, GRN, ALS2, NEDD4, VPS13C, VPS51, VPS53, HSPA1A, VPS13D, PIK3R4, VIPAS39,
M6PR, ATP6V0D2, SFTPA2, VTI1B, ATP6V0D1, VPS13A, C1D, SPTBN5, ATP13A2, NPC1, VPS37D, CLEC16A, AP3D1, VPS54, AP1G2

Link: http://amigo.geneontology.org/amigo/term/GO:0007034
